Ageusia
Homo sapiens, Harmonizome dataset CTD Gene-Disease Associations

Link: http://ctdbase.org/detail.go?type=disease&acc=MESH:D000370
Set type: disease
Association: gene-disease associations by manual literature curation
Measurement: association by literature curation

Genes (24):
MMP2, CCL2, IL6, TNF, MMP9, NOS2, FAS, IL1B, CXCL8, TP53, CAT, TGFB1, NCF1, BCL2, SOD2, ELN, CASP3, REN, MPO, IFNG, AGT, MAPK3, NOS3, IL4
